# thiocyanate metabolic process

Organism: Canis lupus familiaris
Source: Gene Ontology annotations
Aspect: biological process
Evidence codes: IEA electronic annotation

The chemical reactions and pathways involving thiocyanate, the anion of thiocyanic acid, a toxic cyanide derivative commonly formed as a by-product in the production of gas for fuel, coke, and substances for chemical industries.

Genes annotated directly: involved in, IEA (4):
- PXDNL (peroxidasin like)
- LPO (lactoperoxidase)
- EPX (eosinophil peroxidase)
- PXDN (peroxidasin)

Identifier: GO:0018969
Synonyms: thiocyanate metabolism; thiocyanic acid metabolic process; thiocyanic acid metabolism
Parent terms: is a sulfur compound metabolic process
